Organism: Rattus norvegicus
Source: Gene Ontology annotations
Aspect: biological process
Evidence codes: IEA electronic annotation; ISO sequence orthology

Genes annotated directly (1):
- Calr (calreticulin): involved in, IEA; ISO

Genes annotated directly: involved in, ISO (5):
Tapbp Pdia3 RT1-CE16 Tapbpl B2m

GO term: peptide antigen assembly with MHC class I protein complex
The binding of a peptide to the antigen binding groove of an MHC class I protein complex. Class I here refers to classical class I molecules.
Identifier: GO:0002502
Parent terms: is a peptide antigen assembly with MHC protein complex; part of MHC class I protein complex assembly; part of antigen processing and presentation of peptide antigen via MHC class I
